Gene set: GOBP_REGULATION_OF_NON_MOTILE_CILIUM_ASSEMBLY
Species: Homo sapiens
Database: MSigDB 2026.2.Hs, GO biological process
Description: regulation of non-motile cilium assembly
Exact source: GO:1902855

Members (6):
CEP135, HAP1, MAP4, SEPTIN7, SEPTIN9, WRAP73
